ML193 Analog
Homo sapiens, Probes & Drugs

Targets (18):
- GPR55 (G protein-coupled receptor 55): biochemical pActivity 5.94
- RORC (RAR related orphan receptor C): biochemical pActivity 4.8
- BLM (BLM RecQ like helicase): biochemical pActivity 4.55
- ALDH1A1 (aldehyde dehydrogenase 1 family member A1): biochemical pActivity 4.45
- RECQL (RecQ like helicase): biochemical pActivity 4.6
- CYP2C19 (cytochrome P450 family 2 subfamily C member 19): biochemical pActivity 4.75
- MEN1 (menin 1): biochemical pActivity 4.9
- CYP2C9 (cytochrome P450 family 2 subfamily C member 9): biochemical pActivity 5.15
- THRB (thyroid hormone receptor beta): biochemical pActivity 4.3
- FFP: biochemical pActivity 4.1
- FTL (ferritin light chain): biochemical pActivity 4.45
- NPSR1 (neuropeptide S receptor 1): biochemical pActivity 5.0
- KMT2A (lysine methyltransferase 2A): biochemical pActivity 4.9
- KDM4E (lysine demethylase 4E): biochemical pActivity 4.45
- POLB (DNA polymerase beta): biochemical pActivity 4.3
- AMPC: biochemical pActivity 4.3
- HPGD (15-hydroxyprostaglandin dehydrogenase): biochemical pActivity 4.5
- CYP3A4 (cytochrome P450 family 3 subfamily A member 4): biochemical pActivity 4.75
